# DEXMEDETOMIDINE HYDROCHLORIDE

Organism: Homo sapiens
Source: DGIdb

Targets (8):
- ADRA2A (adrenoceptor alpha 2A): agonist; ChEMBL, GuideToPharmacology, TEND, TTD, TdgClinicalTrial
- ADRA2B (adrenoceptor alpha 2B): agonist; ChEMBL, GuideToPharmacology
- ADRA2C (adrenoceptor alpha 2C): agonist; ChEMBL, GuideToPharmacology
- CYP1A2 (cytochrome P450 family 1 subfamily A member 2): DTC
- CYP2C19 (cytochrome P450 family 2 subfamily C member 19): DTC
- CYP2C9 (cytochrome P450 family 2 subfamily C member 9): DTC
- CYP3A4 (cytochrome P450 family 3 subfamily A member 4): DTC
- PRKCB (protein kinase C beta): PharmGKB
